PMC9528698-NIHMS1835045-supplement-Supp Table 42.xlsx-TTN control-Gene TTN
Homo sapiens, Enrichr library Rummagene kinases

Study: PMC9528698
Set type: gene sets mined from supplementary tables of open-access papers
Resource: https://rummagene.com/

Genes (315):
ABAT, ACACB, ACP6, ACTA1, ACYP2, ADAMTS10, ADCY9, ADGRG6, AGAP1, AHDC1, AKR1B1, AKT3, ALDH1L2, ALOX15B, AMN1, ANKRD22, ANKRD33B, ANKS1A, ANTXR1, ANXA4, ARHGAP12, ARHGEF10L, ARID1B, ARRDC2, ARRDC3,
ASB9, ASCC1, ATF6, AUH, AXL, BATF3, BCAT1, C5, CA8, CACNB4, CALCOCO2, CALCR, CALCRL, CAMTA1, CASK, CCDC146, CCDC30, CCDC40, CCDC60, CCND3, CCNG2, CD163, CD302, CD99, CDC42EP3,
CELF2, CEP350, CERS6, CHKA, CHPT1, CLEC4E, CNRIP1, CNST, CNTRL, COL14A1, CPM, CRISPLD2, CSGALNACT1, CSNK1E, CSRP3, CTDSPL, CTTNBP2, DAAM1, DAPK1, DEPTOR, DERA, DIP2B, DIP2C, DLG2, DLGAP2,
DOCK11, DOCK5, DSCAML1, DTNA, DTX2, EEF1A2, ELMO1, EVA1C, FAM111A, FAM117B, FAM174B, FAR2, FGD2, FKBP5, FMN1, FOXN3, FRAT1, GAB1, GABRB2, GALNT2, GARNL3, GCNT1, GFOD1, GLIS3, GNAQ,
GNB5, GPATCH2L, GPCPD1, GPR34, GRB10, GREB1, HCLS1, HECTD4, HERPUD1, HNRNPUL1, HTRA1, IGF1R, IGSF21, IL3RA, IMMP2L, INPP4B, INSR, IP6K3, IRF2BP2, JAK1, KCTD3, KIAA0513, KIF13B, KLF7, KLF9,
KRCC1, LDLRAD4, LEPROTL1, LIMD1, LONRF1, LRRK1, MACROD2, MAN1A1, MAN2A1, MB, MED13L, MRC1, MRPL3, MS4A14, MS4A4A, MS4A4E, MS4A6A, MS4A6E, MTURN, MXD4, NAALADL2, NBEA, NCF1, NCF1B, NCF1C,
NCK2, NCOA3, NCOA4, NHLRC2, NHSL1, NNMT, NOC3L, NOTCH2, NPPA, NPPB, NREP, NSL1, NUDT16, OGFRL1, P2RY12, P2RY13, PALD1, PAPOLG, PDE3B, PDGFB, PDGFC, PDK4, PELI2, PHLPP1, PIAS2,
PICALM, PIEZO1, PIK3IP1, PIK3R5, PIP5K1B, PKD2, PKP2, PLEKHA1, PMS1, PPARGC1B, PRIMPOL, PRKAB1, PRKAR2B, PRKCE, PRKCH, PRPS1, PRSS23, PRUNE2, PSMA1, PSME4, PSTPIP2, PTEN, PTPRG, QTMAN, RBP7,
RCAN1, RCSD1, RHOBTB3, ROCK1, RPS6KA2, RTN4RL1, RUMY1, RUMY2, RUMY3, RUMY4, RUNX2, SDK1, SESN1, SFXN5, SGMS1, SH2D4A, SHMT1, SIRT1, SIRT5, SLC15A2, SLC19A2, SLC1A3, SLC25A15, SLC35E3, SLC40A1,
SLC5A1, SLITRK4, SMAP2, SMARCA2, SMPX, SMYD4, SNRNP70, SNX10, SNX25, SORT1, SPATA9, SPATS2L, SPTLC2, SRGAP1, SRGAP2, ST6GAL1, ST6GALNAC3, STAMBPL1, STARD9, STT3B, STX6, SUPT3H, SYCP3, SYNE3, TAF4B,
TANC2, TBC1D10A, TBC1D15, TBC1D16, TBXAS1, TCF7L1, TET3, TEX2, TFCP2L1, THNSL2, TLR2, TM6SF1, TM9SF3, TMEM255B, TMOD1, TMOD2, TNFRSF21, TPD52, TPK1, TPM1, TPTEP2-CSNK1E, TRAF5, TRIM7, TSC22D3, TSHR,
TXNIP, USP24, VNN1, WASF2, WASHC2A, WASHC2C, WASHC4, WDR41, WDR81, WLS, WNT5B, XPR1, YAF2, ZBTB16, ZC3H12D, ZC3H6, ZCCHC14, ZDHHC14, ZFAND5, ZFP36L2, ZNF117, ZNF124, ZNF136, ZNF189, ZNF263,
ZNF266, ZNF490, ZNF561, ZNF562, ZNF595, ZNF670, ZNF706, ZNF708, ZNF716, ZNF718, ZNF726, ZNF728, ZNF732, ZNF846, ZNF90
